Organism: Homo sapiens
Source: Enrichr library Orphanet Augmented 2021
Set type: genes associated with a disease
Resource: http://www.orphadata.org/

Genes (101):
SNX33, WLS, CDK16, PTGFRN, MAPRE3, GNA11, MTSS2, ZNF629, CDC42EP4, RBFOX2, PPP1R26, GPRC5B, SLC4A3, UNC13B, PTMS, RUSC2, CNOT12, TMEM63B, PCDH1, B4GALT2, OBSL1, PCGF2, SHISA4, TEAD1, NLGN2,
DAGLA, BCAR1, DDR1, NHSL3, TEAD3, ADGRB2, GLIS2, CDC42BPB, DLG5, PLXNA1, RHBDF1, CDR2L, B4GALNT4, OCRL, COL6A1, CEP170B, DAG1, RAB3IL1, ARHGEF17, CDC42EP1, LAMA5, ARHGAP39, PTPN21, ARVCF, TRNP1,
SH3BP4, LRP3, KIF1C, SLC6A8, MMP15, SEZ6L2, FKBP9, PNCK, UNC5B, LRP4, SELENON, NIBAN2, ZNF205, FKBP10, CKB, NR2F6, CMTM4, GPSM1, NFE2L1, PTPRF, SEMA3B, TMEM54, EPN2, AGRN, CTNND1,
ARHGEF11, C1orf226, CUEDC1, CADM4, IQSEC2, AGAP1, CTTN, PTPRU, DAB2IP, MAPK8IP1, SH3PXD2B, MAST2, RAP1GAP, CASKIN2, NCS1, CERS1, SDC3, INPP5J, SLC6A10P, SRRM3, AGAP3, LAMB2, EPB41L1, DVL1, GPC1,
TBC1D16

Gene set: X-linked creatine transporter deficiency ORPHA:52503
